Organism: Homo sapiens
Source: miEAA, miRTarBase mature

microRNAs (114):
- hsa-miR-217-5p
- hsa-miR-1182
- hsa-miR-3149
- hsa-miR-500a-5p
- hsa-miR-4443
- hsa-miR-548aw
- hsa-miR-1468-3p
- hsa-miR-105-5p
- hsa-miR-367-5p
- hsa-miR-450a-2-3p
- hsa-miR-6770-5p
- hsa-miR-548f-5p
- hsa-miR-4657
- hsa-miR-1236-3p
- hsa-miR-4763-3p
- hsa-miR-299-3p
- hsa-miR-6764-5p
- hsa-miR-1285-5p
- hsa-miR-8055
- hsa-miR-3672
- hsa-miR-92a-1-5p
- hsa-miR-4307
- hsa-miR-1827
- hsa-miR-4516
- hsa-miR-548x-5p
- hsa-miR-3150a-3p
- hsa-miR-3150b-3p
- hsa-miR-2110
- hsa-miR-7113-3p
- hsa-miR-302a-5p
- hsa-miR-5580-3p
- hsa-miR-3662
- hsa-miR-3184-3p
- hsa-miR-940
- hsa-miR-6893-5p
- hsa-miR-1304-3p
- hsa-miR-3183
- hsa-miR-23c
- hsa-miR-335-5p
- hsa-miR-195-3p
- hsa-miR-3667-3p
- hsa-miR-3167
- hsa-miR-218-5p
- hsa-miR-4491
- hsa-miR-302c-5p
- hsa-miR-629-5p
- hsa-miR-4784
- hsa-miR-3646
- hsa-miR-124-3p
- hsa-miR-6892-3p
- hsa-miR-4639-3p
- hsa-miR-6734-3p
- hsa-miR-129-5p
- hsa-miR-6864-3p
- hsa-miR-324-3p
- hsa-miR-4668-3p
- hsa-miR-4685-3p
- hsa-miR-2276-5p
- hsa-miR-130a-5p
- hsa-miR-21-5p
- hsa-miR-197-3p
- hsa-miR-6810-5p
- hsa-miR-494-3p
- hsa-miR-6857-5p
- hsa-miR-4723-3p
- hsa-miR-7977
- hsa-miR-7853-5p
- hsa-miR-23a-3p
- hsa-miR-5579-3p
- hsa-miR-6839-3p
- hsa-miR-4699-5p
- hsa-miR-642a-5p
- hsa-miR-1915-3p
- hsa-miR-6769b-3p
- hsa-miR-6867-3p
- hsa-miR-665
- hsa-miR-342-3p
- hsa-miR-1267
- hsa-miR-6832-5p
- hsa-miR-4726-3p
- hsa-miR-6515-5p
- hsa-miR-4507
- hsa-miR-3612
- hsa-miR-4469
- hsa-miR-650
- hsa-miR-7850-5p
- hsa-miR-5582-5p
- hsa-miR-6833-5p
- hsa-miR-451b
- hsa-miR-483-5p
- hsa-miR-765
- hsa-miR-6808-5p
- hsa-miR-6763-5p
- hsa-miR-5703
- hsa-miR-548aj-5p
- hsa-miR-3143
- hsa-miR-548g-5p
- hsa-miR-23b-3p
- hsa-miR-4662a-3p
- hsa-miR-6768-3p
- hsa-miR-4434
- hsa-miR-33a-3p
- hsa-miR-16-2-3p
- hsa-miR-4287
- hsa-miR-3940-5p
- hsa-miR-4484
- hsa-miR-590-5p
- hsa-miR-3664-5p
- hsa-miR-876-5p
- hsa-miR-1207-5p
- hsa-miR-6794-3p
- hsa-miR-4524a-3p
- hsa-miR-411-5p
- hsa-miR-3190-3p

microRNA set: PTPN14
